# Large/giant congenital melanocytic nevus

Organism: Homo sapiens
Source: Orphanet rare diseases and associated genes

A rare skin hamartoma characterized by at least one pigmented skin lesion present at birth of more than 20 cm (large congenital melanocytic nevus; LCMN) or 40 cm (giant; GCMN) projected adult diameter. The primary lesion is composed of mutated melanocytes and often locally disorganized epidermal annexes or dermis, and presents with an elevated risk of malignant transformation to melanoma or, more rarely, other neoplasms in skin or central nervous system.

Associated genes (6):
- ALK (ALK receptor tyrosine kinase): part of a fusion gene, PMID:30359577
- BRAF (B-Raf proto-oncogene, serine/threonine kinase): disease-causing somatic mutation(s), PMID:17301836 PMID:18633438 PMID:25490715 | part of a fusion gene, PMID:30792255
- NRAS (NRAS proto-oncogene, GTPase): disease-causing somatic mutation(s), PMID:23392294 PMID:24129063
- RAF1 (Raf-1 proto-oncogene, serine/threonine kinase): part of a fusion gene, PMID:30359577
- SOX5 (SRY-box transcription factor 5): part of a fusion gene, PMID:30359577
- ZEB2 (zinc finger E-box binding homeobox 2): part of a fusion gene, PMID:30359577

Identifier: ORPHA:626
Parent terms: is a Rare genetic nevus; is a Rare nevus
